Transcription factor: Foxa1 (forkhead box A1)
Organism: Mus musculus
Source: UniBind robust binding sites (part 1 of 4)
Method: ChIP-seq peaks with a well-placed motif match, within 1000 bases of a transcription start site; from most of the collection's experiments

Genes with a site, most supported first (8871):
Dusp6, Gm11963, Iba57, Per1, Bcas3os2, ENSMUSG00000043993, Hbp1, Max, Serpinb9, Zfp874b, Selenop, Ttc33, ENSMUSG00000087532, Trib1, Mir99ahg, Crb3, Slc25a23, Trim14, Gm16731, Dhx37, Gm43752, Ap4m1, Mcm7, Foxp2, ENSMUSG00000101655,
Il4ra, Bet1l, Ric8a, Gm45785, Tspan4, Letm2, ENSMUSG00000043794, Gm15890, ENSMUSG00000110661, Clpx, Kif9, Klhl18, Eola1, ENSMUSG00000103215, Ngef, Neu2, Gm28286, Cox20, ENSMUSG00000086350, Tmem259, ENSMUSG00000095615, Tcp11l2, Lrp1, Thg1l, Ubb,
ENSMUSG00000087120, Bcas3, Mrpl45, Chmp6, Aldh6a1, Lin52, Marchf6, Deptor, Tfap4, Pim1, Hdgfl2, Yipf4, Ercc3, Fam53c, Fgf1, Zfp91, Lpxn, Gm44505, Klf9, Cpeb3, Marchf5, Mllt10, ENSMUSG00000109667, 4930577N17Rik, ENSMUSG00000103641,
Sh3d19, Prcc, Txnip, Gm43099, Klf3, Btbd8, Gpr146, ENSMUSG00000087248, Slc46a3, Gm44418, ENSMUSG00000100219, Gm5112, Crebl2, Akt1s1, Tbc1d17, Mir707, Mical2, Txnl4b, Dhx38, Septin7, ENSMUSG00000111669, Zfp949, Mon1a, Wdr48, Gm2449,
ENSMUSG00000079671, Vwa3b, Il1r1, Eef1b2, Ndufs1, Klf7, Zbtb37, Gas5, Mpc2, Atf6, ENSMUSG00000053925, Dusp10, 1700056E22Rik, ENSMUSG00000094824, Arid5b, ENSMUSG00000111941, Ank3, Tbrg4, ENSMUSG00000085772, Mat2b, Aldoc, Hexim2, 1810010H24Rik, Ubald2, Cbll1,
Gm29541, 9230116L04Rik, Arsk, Skic3, Smim15, Oxsm, Gm47794, Gm23946, Rnase4, Ang, Abhd4, Fdft1, Sorbs3, Gm49417, Mbnl2, Ropn1l, Gm49208, Vps13b, Gm36738, Pla2g6, Prickle1, 4833422M21Rik, Prkdc, Mcm4, Tmem191,
Etv5, 4932412D23Rik, Rpl7l1, Ccnd3, Fem1a, Tgif1, Gm9320, Zfp36l2, Brd8, Kif20a, Ap3s1, Atg12, Dmxl1, Nedd4l, Ccdc68, Smad7, Ndufs8, Macrod1, Smarca2, Pi4k2a, ENSMUSG00000025783, Gm37975, Cutal, Kiz, Trp53inp2,
Ergic3, 6430550D23Rik, Gm14321, Taf4, 4921531C22Rik, A930001A20Rik, Naaladl2, Ect2, 1700125G22Rik, Hspa4l, Megf9, ENSMUSG00000095676, Wasf2, Pdik1l, Capzb, Tmem243, Gm43312, Ythdc1, Rassf6, Suds3, Tbx3, Aacs, Por, Tnrc18, ENSMUSG00000108207,
Lncpint, Cald1, Tmem140, Zfp212, Hibadh, Slc41a3, Itpr1, Gm43912, Adipor2, Hspbp1, Akt2, AW146154, Gm20449, Gm44752, Coa4, Maz, Rab20, ENSMUSG00000096957, Gm15353, Kxd1, Lsm6, Junb, Amfr, Gm45747, ENSMUSG00000097812,
Vps26b, Ncapd3, Lysmd2, Gm5370, Ss18l2, Cnnm3, Cnppd1, Retreg2, Phlpp1, Gm20753, Dsel, Eif2d, Tmem183a, Nek7, Nos1ap, Epm2a, Cited2, Med23, Serinc1, Pbld1, Gm47015, Tmcc3, Cradd, Sqstm1, Gm12249,
Srebf1, Shmt1, Lhx1, Med24, Eif1, Cyth1, ENSMUSG00000086372, Sel1l, Serpina11, ENSMUSG00000113088, H2ac14-ps, ENSMUSG00000105238, H2bc14, Gcnt2, Fcho2, Rpp14, Ghitm, Cdadc1, Gsdmd, Gfus, Eppk1, Ndufa6, Scaf11, Tns2, Gm4544,
Mpv17l, Pdxdc1, Marf1, Nde1, Tnk2, Gm26019, Gm32624, Wfikkn1, H2-T24, Lpin2, Svil, Arhgap12, Rps14, Gm50136, Fas, Frat1, Frat2, Otud1, Ehmt1, Ndor1, Tmem203, Prrt1b, Rif1, Cobll1, Dnajc24,
ENSMUSG00000074981, ENSMUSG00000099470, Fsip1, Psmf1, Pag1, Pik3ca, Efna1, ENSMUSG00000084653, ENSMUSG00000088185, Gm43435, A530020G20Rik, Gm42822, Lyn, Ccne2, ENSMUSG00000094959, ENSMUSG00000095871, Mir5123, Xpa, Tent5b, Cplane2, Gm9768, Agrn, Agbl5, Gm43837, 2010109A12Rik,
Ccni, Rplp0, ENSMUSG00000086047, Taok3, Gm43412, Serpine1, Pop7, 9130604C24Rik, Gm15739, 2210417A02Rik, Pot1a, Fam221a, Paip2b, Anxa4, Copg1, C1rl, Dusp16, H4c16, Gm43969, Zfp975, Ftl1, ENSMUSG00000110350, Plekha4, Ppp1r15a, Tars3,
Isg20, Wdr73, Lrrc51, Copb1, Gm21974, Vkorc1, Cln8, Cfap20, Alkbh8, Il18, Dixdc1, Cish, Wdr45, Gm45208, Prps1, Gm28095, Phf3, Tpp2, Slc40a1, Stk17b, Clk1, Mir375, Rbbp5, 6030442K20Rik, Gm38140,
Prdx6, Gm37638, Gm32569, A130010J15Rik, Zbtb2, Pcnt, Btg1, Phlda1, Tbc1d15, Baz2a, Ppp4r3b, Kdm6bos, Tlcd1, Dhx40, Rsad1, Nfe2l1, Gm22059, Ezh1, Tmub2, ENSMUSG00000099630, Prpsap1, Reno1, Mafg, Gm47705, ENSMUSG00000096349,
Mia2, Timm9, 2700049A03Rik, Entpd5, Bmp6, Gfod1, Grk6, Tut7, ENSMUSG00000114354, Ptch1, Adgrv1, Pxk, Gm47920, Gm32307, ENSMUSG00000102151, Dleu2, Zfp395, Xpo7, Fbxl3, Tmem71, Cyb5r3, Atp5mc2, Mir688, Ubald1, Anks3,
Dnaaf8, Lrrc58, Cd47, Gm21926, Scaf8, 9530082P21Rik, Atp6v0e, Ralbp1, ENSMUSG00000117335, ENSMUSG00000117414, Tcf4, Atg2a, Gna14, Uhrf2, Rrp12, Cpn1, Oga, As3mt, Pdcd4, Tcf7l2, Cacfd1, Gm13872, Xrn2, Sox12, Edem2,
Zhx3, Pcmtd2, Zbtb10, Sec62, ENSMUSG00000097786, Platr4, Maml3, Rorc, Otud7b, Gm43569, Tet2, Gm42567, Ankrd13c, Tstd3, Pnrc1, Gm12607, Slc35d1, Orc1, Prpf38a, Mast2, Nfyc, Dnajc8, Zbtb40, Tnfrsf14, N4bp2,
Mrpl1, Gm26692, ENSMUSG00000105421, Oas1a, Hectd4, Pptc7, Gm4876, Fezf1, ENSMUSG00000060411, Luc7l2, Zfp282, Inmt, Fam13a, Smarcad1, ENSMUSG00000108574, Mtmr14, Zfp248, Gpr19, 2810454H06Rik, Pik3c2g, Fbxo46, Zfp84, Rbm42, Tmem147, Tmem147os,
Myh14, Fcgrt, Klf13, Gm44734, Ramac, Gm44996, Chrdl2, Knop1, Iqck, Fam53b, Ing1, Brf2, Mtus1, Psd3, Sh2d4a, Zfp868, N4bp1, ENSMUSG00000098434, Aktip, Nfatc3, Pard3, Herpud2, Gm29642, Bco2, Ibtk,
ENSMUSG00000103715, Nck1, Ccdc71, Klhdc8b, Fyco1, Kdm6a, Zfp182, Ube2f, Clasp1, ENSMUSG00000086706, Elk4, Mdm4, Gm29257, Mpzl1, Coq8a, Psen2, A330023F24Rik, Gm37027, Sash1, Gm26674, Vnn3, Zbtb24, 4930543I11Rik, ENSMUSG00000112613, Tmpo,
Fgd6, ENSMUSG00000112082, Gm34983, Spryd4, Apon, Or10i1-ps1, Znrf3, Slu7, ENSMUSG00000045877, Tnip1, Mir5100, Snord118, Gm12306, Slc13a2, Gm44787, ENSMUSG00000055072, Wipi1, Gprc5c, Cbx8, Rptoros, Csnk1d, Lpin1, Sypl1, 4933406C10Rik, Agmo,
Gm527, Fancm, AI463170, ENSMUSG00000112545, Snw1, Ccnk, Setd3, Zbtb42, Klf6, ENSMUSG00000114866, Edn1, Dek, ENSMUSG00000114681, Auh, Jmy, Polk, Cert1, Gm48133, Acox2, Fhit, Sec24c, Ajuba, Zc3h13, Cog3, Gm26329,
Tymp, Hdac7, Klhl24, Paxbp1, 4931406G06Rik, Lnpep, Adgrf5, ENSMUSG00000089849, Man2a1, Ypel5, Cebpz, Ndufaf7, Gm24492, Taf4b, Smim3, ENSMUSG00000089744, Atl3, Lipa, Rbp4, Fra10ac1, 4930449E18Rik, Usp6nl, Atf2, Ncaph, Tm9sf4,
Serinc3, 0610039K10Rik, Zmynd8, Cables2, Dap3, Trmt13, Il11ra1, E130102H24Rik, Hectd3, Utp11, Sf3a3, Ubxn10, Tprg1l, Rsbn1l, A630072M18Rik, Cib4, Nop14, Grk4, Slit2, Chic2, Gm19619, Cnot6l, Rcc1l, B230377A18Rik, Slc12a9,
Mafk, Gm15411, Hmgb1, ENSMUSG00000106692, Pdk4, Met, Tpk1, Rny3, Rmnd5a, Gfpt1, Rab43, Eogt, Foxp1, Depp1, Atf7ip, Gm44140, Bbc3, ENSMUSG00000108692, Samd4b, Lsr, Fam187b, Gm44573, Rps11, Ldha, ENSMUSG00000109021,
Gm44974, Furin, Bmal1, Eef2k, ENSMUSG00000055323, Ypel3, Sephs2, Phkg2, Gm28198, Hsd3b7, Mcmbp, Sec23ip, Gm44672, Zranb1, Rnh1, Vps36, Dctn6, ENSMUSG00000084954, Nat2, Rtbdn, Dynlrb2, Cotl1, Sidt2, Rora, Tusc2,
Arih2, Lrrfip2, Stag2, Ikbkg, Zfx, Rbm41, Phf8, Reps2, Pir, Dst, Gm37506, Slc39a10, Mfsd6, Plekhm3, Gm37262, Agap1, Hes6, C4bp, Xpr1, Tor1aip1, Tor1aip2, Alyref2, ENSMUSG00000094668, Gm38169, Mtfr2,
ENSMUSG00000065870, Snord3a, Gstt2, Col18a1, Apba3, Mrpl54, Stat6, Apof, Ube2b, Gm12204, Usp22, Fxr2, Gm12309, Dhrs13, Dhrs13os, Ggnbp2, Becn1, Dhx8, Pgs1, Rab40b, Ttc32, Gm18939, Gm47431, Nrde2, Rps6ka5,
Akr1c13, Stard3nl, Gm42683, ENSMUSG00000114662, B230219D22Rik, Rsl1, Actr8, ENSMUSG00000021846, Elp3, Fbxo4, Ankrd46, Rnf139, Gm49356, Myc, Slc39a4, 8430426J06Rik, Kng2, ENSMUSG00000087605, Gm26769, Itgb5, Ppm1b, Mkx, ENSMUSG00000117356, ENSMUSG00000065145, Gm50119,
Mbd1, Brms1, ENSMUSG00000118280, Tmem216, 2410080I02Rik, Smc3, Mir6715, ENSMUSG00000118578, Arl5b, Nsun6, Gm38257, Snapc4, Gm13563, Zer1, Fign, Slc12a6, ENSMUSG00000096764, Usp8, Bcl2l11, Foxa2, Entpd6, Pigu, Mir695, Eif6, Gm16098,
Hnf4aos, Uckl1os, Sox2ot, Mbnl1, Mef2d, Clk2, Dram2, Cept1, Gm12523, Amy1, Gm43542, Enpep, Pkn2, Gm43646, Lmo4, Bach2, Smu1, Galt, D630039A03Rik, Dnajc25, ENSMUSG00000092345, Slc31a1, Fkbp15, Pde4b, Scp2,
Urod, Ccdc30, Slc2a9, Wdr19, Rufy3, Gm15446, Zfp932, ENSMUSG00000097863, Hnf1a, Gm14508, Gtf2h3, Eif2b1, Tecpr1, Gm43267, Stard13, ENSMUSG00000045095, Gm31108, Zfp444, Cic, 1700020L13Rik, Wdr62, Alkbh6, Dpy19l3, Tsg101, Nr2f2,
Pak1, Gm15635, Vps35l, ENSMUSG00000108979, Mapk3, Gm16201, ENSMUSG00000099240, Insr, Dusp4, Lrp2bp, Hook2, Hp, Mbtps1, Gins2, ENSMUSG00000097773, Gm31718, Nrp1, Mir1903, Cdc37, Prkcsh, Odad3, Nfrkb, Exph5, Ubl7, Atosa,
Cilk1, Nme6, ENSMUSG00000070282, Firre, Pls3, Klhl15, Nap1l3, Tsc22d3, Ncoa2, Ankrd23, Gm16151, ENSMUSG00000094050, Stk11ip, Gm15375, Rab17, Asb1, Sec16b, Cenpl, Dars2, Gm15867, Cr1l, Cnksr3, Hbs1l, Ddit4, Pcbd1,
Eif4ebp2, ENSMUSG00000112710, Reep3, Egr2, Trappc10, Nr1h4, Socs2, Gm35865, Zbtb39, Pes1, Sec14l4, Mfap3, Fam114a2, Flcn, ENSMUSG00000087249, Ggt6, Nek8, Aatf, Mir21a, Pdk2, Prr15l, Wipf2, Rdm1, ENSMUSG00000065767, Grb2,
Rptor, Apob, Gm38407, Arl4a, Mipol1, Foxa1, Rpl21-ps3, Ppm1a, Gm34667, Slc17a2, Gm11365, ENSMUSG00000114732, Gm27007, Ninj1, Trappc13, Trim23, Shld3, Ppwd1, Cenpk, Sfmbt1, Mettl17, Dcaf11, ENSMUSG00000053588, Psme1, Gm16573,
Dock5, Mir7212, ENSMUSG00000115127, Klf10, Zftraf1, Rangap1, Kif21a, Slc38a2, ENSMUSG00000100084, Gm10337, Vasn, Txndc11, Mrtfb, Gm49607, Mb21d2, Spice1, Son, Gm49961, Slc22a1, Cdc5l, B230354K17Rik, Slc29a1, Lrg1, Ticam1, Crem,
Cul2, Bambi, Osbpl1a, Snx24, Gm50350, Gm37376, Prdx5, Cox8a, Mpeg1, Rfx3, Gm50173, 1700054A03Rik, Mxi1, Grk5, Gm37851, Il1rn, Brd3, Ptpa, Gm37169, Sp9, ENSMUSG00000082152, Phf21a, Gm13885, Sqor, Ptpra,
Epb41l1, Ralgapb, Rnf114, ENSMUSG00000048106, Gm37652, Elf2, Map9, Arhgef11, ENSMUSG00000093230, ENSMUSG00000087610, Rbm8a, 6330549D23Rik, Bcl9, Snora24, ENSMUSG00000104960, Gm42629, Spata1, Gng5, Zbtb5, 1700055D18Rik, Ptbp3, ENSMUSG00000046145, Atp6v0b, Cap1, ENSMUSG00000077323,
Gm28872, Pla2g2c, Fbxo6, Espn, Ttc34, Slc5a6, Atraid, Gm3716, Shroom3, ENSMUSG00000089809, Lrrc8d, 2900026A02Rik, Lhfpl7, Iscu, ENSMUSG00000094377, ENSMUSG00000086849, Pxn, Fbxw8, Fis1, ENSMUSG00000084934, Eif2ak1, Samtor, AI854703, Nt5c3, Klf15,
Wnt5b, Ptms, ENSMUSG00000055818, Polr1g, Gm37613, 1810008I18Rik, Gm44668, Gm44686, Polg, ENSMUSG00000108599, Mesd, Gm49493, Ctr9, 1110004F10Rik, ENSMUSG00000087621, Acsm3, Mob2, Kcnu1, Gm45244, Atp13a1, Zfp866, Babam1, Mrpl34, Fam32a, Nr3c2,
Usp38, Lonp2, Cyld, Glg1, Mon1b, 6430548M08Rik, Smco4, Slc36a4, Mrpl4, Rp9, Gm25346, ENSMUSG00000111771, Ei24, Rps25, Trappc4, Pml, Rps11-ps1, ENSMUSG00000111147, ENSMUSG00000086399, Gm47233, Pik3cb, Gm14549, Cul4b, Sgk3, Rnf149,
Gls, Sf3b1, Wdr12, A630095N17Rik, Acsl3, Utp14b, Mrpl44, Trip12, Fbxo36, Adipor1, Rc3h1, Fmo2, Tada1, Gm38293, Ccdc28a, ENSMUSG00000096977, Psap, Herc4, ENSMUSG00000045391, Stk11, Gm15122, Uqcc6, Syn3, Pawr, Tspan8,
Gm4065, ENSMUSG00000112871, ENSMUSG00000040195, ENSMUSG00000087163, Zfp62, Cnot6, Ulk2, Trp53, Tnfsf13, Spag7, ENSMUSG00000095969, Dynll2, Cox11, Stxbp4, B230206L02Rik, Gm12359, Casc3, Igfbp4, ENSMUSG00000086163, Nbr1, Dcakd, Wbp2, Sec14l1, Socs3, Bahcc1,
Pcyt2, Aspscr1, Id2, Bbof1, Atp5mj, Akt1, Dync2i1, Akr1c12, Mplkip, Sugct, ENSMUSG00000104750, H2bc8, H2ac8, ENSMUSG00000104771, H2bc3, E2f3, Nqo2, Kif13a, Dapk1, Ndufs6, Mrpl36, Ptcd2, Mrps27, Gm47851, Cep15,
Glud1, Shld2, ENSMUSG00000115828, Gm49189, Naa30, Ndrg2, Zfp219, Cryl1, C1qtnf9, ENSMUSG00000115821, Dct, Rictor, Nipbl, Prlr, Retreg1, Osr2, Ly6g2, Mroh1, Rbfox2, ENSMUSG00000097085, Atf4, Tob2, Pmm1, Brd1, Selenoo,
Bcdin3d, Nubp1, P2rx6, Lrrc74b, Fetub, Hes1, Tmem44, Fam162a, Mix23, Nr1i2, 4930453N24Rik, Gm41517, Zfp13, Tbl3, Capn15, 1700022N22Rik, Fam234a, ENSMUSG00000116414, Zfp101, Marchf2, Pfdn6, Wdr46, Adgrf1, Galm, ENSMUSG00000117375,
Msh2, Npc1, Gramd2b, Dtx4, ENSMUSG00000118047, Pcgf5, Gm47735, Sfxn3, Xpnpep1, Gm30381, Gm13412, Timm10, Cat, Fam98b, Knl1, Ndufaf1, Acss1, E130215H24Rik, Gss, ENSMUSG00000085010, ENSMUSG00000085317, ENSMUSG00000074629, Rbpjl, Sys1, Ctsa,
Neurl2, Gmeb2, Gm30074, Sema4a, Snapin, Prune1, Mindy1, Gm42819, Gm43328, Clcc1, Abca4, Pitx2, Gtf2b, Gm43573, Adgrl2, Gm26456, Chchd7, Bag1, Mir455, ENSMUSG00000085835, Leprot, C8b, Tceanc2, Pum1, Nipal3,
Dhrs3, Gm16188, Nadk, Mrpl20, Ttll10, Napepld, Gm43852, Mxd4, Scfd2, Mir5619, Gm43545, Med13l, Oas1g, Gm43420, Clip2, Gm42884, Eif4h, Ccz1, 5930430L01Rik, Gm15406, Gm43598, ENSMUSG00000097321, Umad1, Tspan12, Ing3,
Tspan33, Ahcyl2, 2210408F21Rik, Trbv29, Znrf2, Pde1c, 1600020E01Rik, Abtb1, Gm15612, Uroc1, Crbn, ENSMUSG00000098674, Vgll4, Hnrnpf, Clec2d, 2310001H17Rik, Gm47861, 4933406J09Rik, Stk38l, Cyp2b10, Gm44641, Gm20479, Map4k1, Eif3k, Abcc6,
Picalm, 2310010J17Rik, Gm45222, Kctd14, ENSMUSG00000082210, Stard10, Gm44777, Tmc7, Tmem219, Tacc2, Dhx32, Urah, Gm14376, F7, Gm30692, Leprotl1, Prag1, ENSMUSG00000077499, ENSMUSG00000105754, Sorbs2, Irf2, Tenm3, Gm9725, Hsf4, Enkd1,
4933405L10Rik, ENSMUSG00000097783, Gm17786, Sipa1l2, Zfp653, Gm16845, Gm49318, Msantd2, A030010E16Rik, ENSMUSG00000099213, Fbxo22, Arih1, Parp6, ENSMUSG00000095956, Gm47789, Fbxo9, ENSMUSG00000096191, 9330159M07Rik, Gm26611, Pls1, Slc38a3, Rpsa, Enox2, Ribc1, Smc1a,
Gm15261, Gm37329, Gm28287, ENSMUSG00000102093, Il1r2, Gm16894, Stradb, Trak2, Capn10, Stk25, Gm28536, ENSMUSG00000099669, Nr5a2, F13b, Prg4, Colgalt2, 2810442N19Rik, Vamp4, Dcaf8, H3f3a, H3f3aos, Wdr26, Taf1a, Gm37272, Prox1,
Prox1os, Angel2, Gm37650, ENSMUSG00000112146, LOC139637970, Gm40614, Arg1, ENSMUSG00000112758, Gm48215, Rpf2, Ccdc162, Smpdl3a, Fgf22, ENSMUSG00000111897, Sbno2, Ndufs7, Eef2, Polr3b, ENSMUSG00000097309, Mterf2, ENSMUSG00000092686, Bltp3b, Nedd1, Nr2c1, ENSMUSG00000111923,
Gm36283, Gns, D930020B18Rik, Ctdsp2, Mbd6, ENSMUSG00000092593, Rdh1, Rdh16f1, Suox, Fbxo48, Eldr, Gm12185, Tgtp1, Gemin5, Irgm2, Pemt, Zswim7, Ttc19, Kdm6b, Gm21988, Rnasek, Arrb2, Psmb6, Mink1, Supt6,
Sdf2, Utp6, ENSMUSG00000099291, ENSMUSG00000104856, ENSMUSG00000085972, Supt4a, Arhgap23, Nr1d1, ENSMUSG00000087265, Vps25, Snord104, Gm22711, ENSMUSG00000105884, Afmid, Tk1, ENSMUSG00000085434, ENSMUSG00000085548, Gm48633, Mycn, Pax9, Gm47748, ENSMUSG00000113776, Tmed10, ENSMUSG00000053499, Nkapl,
H2ac5-ps, ENSMUSG00000106595, Eci2, Slc35b3, ENSMUSG00000096932, Mcur1, Gm48500, Gm47603, Arrdc3, Gm29501, Gm54655, ENSMUSG00000114349, Ccdc66, Wnt5a, Ccser2, Gm49310, Pip4p1, Pck2, Gm48449, 4930432J09Rik, Lifr, Tars1, Zfp622, ENSMUSG00000115543, Zhx1,
Gm29394, ENSMUSG00000098308, Slc45a4, ENSMUSG00000116145, Cyp2d38-ps, Plxnb2, Abcd2, Gm34152, ENSMUSG00000095635, ENSMUSG00000087556, Thpo, Chrd, Bcl6, Mir28a, ENSMUSG00000089705, ENSMUSG00000116793, Rnf168, Hgd, Pla1a, ENSMUSG00000116846, Dop1b, Fam3b, Plg, Gm49959, Tbp,
Psmb1, Zfp760, Fkbp5, Gm15318, Slc39a7, Rxrb, Gm20427, Hspa1b, Msh5, D17H6S53E, Gm20522, Rnf39, Cd2ap, Slc22a7, Srf, C3, Spdyaos, Spast, Lrpprc, Fbxo11, Map3k8, 4833419F23Rik, Gm50096, Rbbp8, Gm49970,
Garem1, Synpo, ENSMUSG00000088689, Gm23119, Cdk2ap2, Aip, Syt12, Malat1, ENSMUSG00000118261, Mrpl16, Il33, A1cf, Cyp2c70, Slk, Habp2, Pnliprp1, ENSMUSG00000086430, Yme1l1, Mastl, Tubb4b, Qsox2, Tbc1d13, Crat, Mapkap1, Gm13470,
Btbd18, ENSMUSG00000082108, Depdc7, G630016G05Rik, ENSMUSG00000086328, Srp14, Wdr76, Mfap1a, Eif3j1, ENSMUSG00000104603, Stard7, Zc3h6, Chchd5, Gm38455, Ovol2, ENSMUSG00000084837, Slpi, Gm14437, Gm11460, Zbp1, Zfp972, Tpd52, Cp, Mir8120, ENSMUSG00000103718,
Pdcd10, Serpini1, Fgb, Rab13, Rptn, Gm37857, Psmd4, Ca14, Mab21l3, Cttnbp2nl, Extl2, Slc30a7, Elovl6, Gm35986, Virma, ENSMUSG00000086071, Bach2os, Inip, Lrrc41, Uqcrh, Hivep3, Bsdc1, Trnau1ap, ENSMUSG00000092848, ENSMUSG00000093294,
Camk2n1, ENSMUSG00000084807, Errfi1, Sri, Gm43456, Adgra3, Gm42460, Rbm47, Srp72, Ugt2b1, Sult1b1, Sult1d1, Albfm1, Cxcl1, ENSMUSG00000106586, Slc26a1, Fbrsl1, Gm42596, 2210016L21Rik, ENSMUSG00000096243, BC051077, Vsig10, Anapc7, Kdm2b, Ubc,
Gm10382, Hip1, Spacdr, Bri3, Mir7k, Casd1, Asb4, Ndufb2, Gm16272, Mturn, Gm28402, Pyurf, Tnip3, Eif2ak3, Vamp5, Add2, Mxd1, Aak1, 2610306M01Rik, ENSMUSG00000042087, Hdhd5, Slc6a12, Gabarapl1, ENSMUSG00000097675, Bcl2l14,
Amn1, Sult2a8, Hif3a, Zfp109, ENSMUSG00000118562, Ffar2, 1600014C10Rik, Sack1e, Ube3a, ENSMUSG00000094304, Tlnrd1, P2ry2, Hpx, Far1, Gm15582, Gm44930, Smim38, Naxd, Mcf2l, B430010I23Rik, Klkb1, Ankrd37, Cdkn2aip, Clcn3, ENSMUSG00000079033,
Zswim4, Ier2, ENSMUSG00000060019, Zfp821, Wwox, Hsd17b2, Mir7687, 1700016A09Rik, Zfpm1, Gm26759, Plppr2, Vwa5a, Arhgef12, Ttc36, Zpr1, Usp28, Gm47175, Sin3a, Adpgk, 9230112J17Rik, BC050972, Myo1e, Cgnl1, Gm7265, ENSMUSG00000111580,
Cdc50a, Phip, Ttk, ENSMUSG00000095772, 9430037G07Rik, Ctsh, Tfdp2, Dag1, Qars1, Gm7628, Ctdspl, Xirp1, Gask1a, Gm14493, Rb1cc1, ENSMUSG00000090031, Sema4c, Mir7681, Cflar, Pard3b, Gm24788, Rpl37a, Spp2, Gm29538, Rnu4atac,
ENSMUSG00000107722, Ptpn4, Ubxn4, Dyrk3, Btg2, ENSMUSG00000097113, Cfhr1, Cfhr2, Gm38038, Fam20b, Dcaf6, Adcy10, Aldh9a1, Apoa2, Ppox, Gm37154, ENSMUSG00000102432, Mtarc1, Gm37887, Perp, Mir7663, Arhgap18, ENSMUSG00000110830, Zup1, Tube1,
Fam229b, ENSMUSG00000090708, Lims1, Gm31763, 4930545H06Rik, Rhobtb1, Gucd1, ENSMUSG00000112789, Chchd10, ENSMUSG00000089451, Elk3, Gm18391, Gm48867, Gm48880, Tmtc2, ENSMUSG00000112796, Mdm2, Gm23664, Gm23819, Wdpcp, Mdh1, Chac2, Cpeb4, Gm12165, Shroom1,
Gm74490, Cnot8, Gm12265, Aldh3a2, Mfsd6l, Polr2a, Chrnb1, ENSMUSG00000105100, Ctdnep1, Elp5, Pld2, Slc25a11, Rnf167, Aspa, Inpp5k, ENSMUSG00000064540, Snord4a, Ypel2, Rnf43, Mrpl10, Lrrc46, Brca1, Gpatch8, Cpsf4l, Nat9,
Slc38a12, Gm11737, ENSMUSG00000085501, Arhgdia, ENSMUSG00000102881, Atad2b, Gm48558, Asap2, Atxn7l1, Ube2frt, ENSMUSG00000112348, Synj2bp, Cipc, Tshr, Cep128, Zc3h14, Gm48296, Serpina6, Serpina1b, Gm47187, Mir3073a, Mir3073b, Akr1c14, ENSMUSG00000080562, Trim27,
H4c8, Gm11335, Gm47152, Gm47151, Gm48703, ENSMUSG00000114800, Gm47352, Smim13, Hivep1, Ranbp9, 5033430I15Rik, Atxn1, Omd, Spin1, Gm47586, Prxl2c, Slc71a2, Zfp874a, Gm38307, Gm5086, ENSMUSG00000114689, ENSMUSG00000093072, Mocs2, Hmgcs1, Nr1d2,
Anxa8, Sftpd, Sdr39u1, Gm38409, Adam28, ENSMUSG00000114446, Reep4, Lcp1, 1700108F19Rik, Lmo7, Gm49033, Rimoc1, Gm2093, C9, Capsl, Ext1, Derl1, Klhl38, Cyrib, Gm27153, Tmprss6, Maff, Josd1, Sun2, Gm24204,
Mief1, Tnrc6b, Gm49512, Cyp2d40, Tbc1d22a, Slc38a4, Rapgef3, Krt18, ENSMUSG00000052414, Atf7, Nfe2, Atf7ip2, Gm33155, Ypel1, Eif4g1, Gm37419, Gm31583, Nrros, Heg1, Timmdc1, ENSMUSG00000102101, Atp5pf, Cldn8, Mrap, 1810053B23Rik,
Cldn14, ENSMUSG00000023795, Gm16168, Zfp40, Bicdl2, Tedc2, Gm49839, Slc26a8, Mapk14, BC004004, Glo1, Cbs, Brd4, Pglyrp2, Prrc2a, Gm17705, Mir6976, Wdr43, Sos1, Thumpd2, 1110020A21Rik, Gm30794, Mpp7, Rmc1, Dsc2,
Ctnna1, E230025N22Rik, Nr3c1, ENSMUSG00000118294, Socs6, Pcx, B4gat1, Gm50388, Klc2, ENSMUSG00000117710, Slc25a45, Mark2, Plaat3, ENSMUSG00000053279, Gm52981, ENSMUSG00000100075, Cd274, Sgms1, Gm50210, Blnk, Gm50323, Nt5c2, Smndc1, Gm32441, Ablim1,
Sephs1, Itih2, Enkur, Thnsl1, Nacc2, Egfl7, Mir126a, Mir126b, F730016J06Rik, Tsc1, Gm23369, Pdcl, Upp2, Dapl1, Gm13572, Baz2b, ENSMUSG00000086603, Gm13580, Scrn3, Cirsr, ENSMUSG00000087176, Itprid2, Or9m1b, Fmn1, ENSMUSG00000085448,
Mga, Sord, Bloc1s6, Bloc1s6os, Mal, Nfs1, Romo1, Gm14225, Matn4, Sdc4, Gm28163, Zfhx4, Chmp4c, Bltp1, Gm38357, Gm43098, Rsrc1, ENSMUSG00000106431, H2ac20, H2bc21, Dennd2c, Dennd2d, 2010016I18Rik, Ahcyl1, Csf1,
Gm10652, Gm42836, Gm43009, Cxxc4, Sh3glb1, ENSMUSG00000085027, Necab1, Akirin2, Topors, ENSMUSG00000086205, Slc25a51, Elp1, Abitram, Junos, Fggy, Atg4c, Pgm1, Fyb2, Tmem61, Zmym1, Zfp362, Pef1, Hp1bp3, Aldh4a1, Zbtb48,
Cd36, Abcb8, Selenoi, Yes1, Grpel1, 2210406O10Rik, Mrfap1, ENSMUSG00000106978, 9130230L23Rik, Cenpc1, Bmp2k, Gm9484, Paqr3, Gm43302, Gbp6, Gbp11, Gm43246, Ddx54, Rita1, Fam216a, Gpn3, Mrps17, Cldn15, Cyp3a13, Get4,
Gtf3a, Ica1, Gm30270, Cped1, ENSMUSG00000108081, Gm29438, ENSMUSG00000107440, Gm33201, Tatdn2, Ccdc77, Gm44124, Gm18840, Parp11, Cdkn1b, Ddx47, H2aj, ENSMUSG00000105415, Gm7457, Leng8, D030047H15Rik, Ppp1r37, Zfp112, Mir7048, Cyp2a12, Gm44744,
Yif1b, Zfp27, Mir7668, ENSMUSG00000093153, Gm45486, Mkrn3, ENSMUSG00000087834, Gm44669, Fanci, Prcp, C230038L03Rik, ENSMUSG00000049740, ENSMUSG00000101755, Gm15774, Spns1, Cdipt, Cdiptos, Pagr1a, Itgal, Bckdk, Nsmce4a, Fgfr2, Ctbp2, Hras, Lrrc56,
Zfp958, Gm31463, ENSMUSG00000109029, ENSMUSG00000110245, Lamp1, Ido2, 7420700N18Rik, Rbpms, Ppp1r3b, Gm16192, Cfap97, Gm30931, Apela, Gm45886, Gdf15, Mir7240, Gtpbp3, Gm26887, Mri1, Ciao2b, Lcat, Ccdc82, Gm47318, Slc44a2, Ilf3,
Gm48478, Gm31408, ENSMUSG00000076355, Mpzl2, Fdxacb1, Cfap68, Smad3, Ppib, LOC118567730, Slc17a5, Tbc1d2b, Cdv3, Ip6k2, Tmem89, Gm42763, Stt3b, Ccdc120, Ebp, Gm5383, Pgrmc1, Rpl39, C1galt1c1, Gria3, Idh3g, Ssr4,
P2ry4, Tlr7, Gm38319, Eya1, Unc50, Coa5, Mrpl30, 4930521E06Rik, Aox3, ENSMUSG00000102140, ENSMUSG00000093843, Xrcc5, Gm29358, Gm37447, ENSMUSG00000095942, Per2, Ankmy1, Mab21l4, ENSMUSG00000101179, Tmem37, Insig2, Inava, Cfhr3, Cfhr4, Rgs2,
Glul, Gm10522, Igsf8, Akt3, Gm31728, Lefty1, Mtarc2, Hsd11b1, Gm40604, Map7, ENSMUSG00000111447, Aldh8a1, Trmt11, Tspyl1, Ccn6, Sesn1, Gm35028, Prdm1, Prep, Lrrc20, Ddx21, Gm47257, Dnajc12, Mrln, ENSMUSG00000052426,
Specc1l, Zfp280b, Gpx4, Tmprss9, BC025920, Gm10778, Zfp873, Igf1, Slc25a3, Cdk17, Gm48882, Gm48427, LOC118567817, Gm47837, Rdh16, ENSMUSG00000112446, Myl6, Rpl41, Gm11969, H2az2, Meis1, Aftph, Vps54, Gabrp, Mir8100,
Trim7, Cdk2ap1rt, Nhp2, Sec24a, ENSMUSG00000108218, Zfp672, ENSMUSG00000087347, Aldh3a1, Trim16, ENSMUSG00000086490, Slc16a11, ENSMUSG00000084599, Hic1, Serpinf2, Mir22, Myo18a, ENSMUSG00000109297, Rad51d, Ccl9, Vmp1, Ptrh2, ENSMUSG00000082507, Epop, Pcgf2, Psmd3,
ENSMUSG00000085955, Krt23, Krtap1-5, Krt19, ENSMUSG00000092762, Hexim1, Tlk2, Gm9910, Cyb561, Polg2, Pitpnc1, Abca8a, Erln, Septin9, Rdh14, ENSMUSG00000113283, Rsad2, F730043M19Rik, Gm48236, Gm47954, Gm15901, Gm6316, Pygl, Gm47555, Dhrs7
